Organism: Homo sapiens
Source: SignatureDB (Staudt laboratory)

Genes (63):
- ADAMTS6
- AFF1
- AGAP4
- ANKRD36B
- ANXA8L1
- ARTN
- RUBCNL
- MIR22HG
- AOPEP
- CA12
- CALD1
- CDC42EP3
- CHKB
- CPT1A
- CSNK1E
- DDX17
- DDX46
- DGKA
- DST
- ENOSF1
- FLRT2
- FST
- GABRE
- GAS1
- GLIPR1
- RACK1
- GOLGA4
- IL1A
- IL1B
- LOC728392
- MICAL2
- N4BP2L2
- NKTR
- NOTCH2NLA
- NPIPA1
- NPIPB3
- NRG1
- OGT
- PDE4C
- PHLDA1
- PNN
- PSG4
- MOK
- RIOK3
- RPL10
- RPL17
- RPL39
- RUFY3
- RUNX1
- S100A3
- SEPTIN2
- SLC7A11
- SRSF5
- SUGP2
- SULT1E1
- TNFAIP3
- TP63
- TRA2A
- TRAK1
- TUG1
- UGGT2
- ZNF337
- ZNF721

Gene set: PI3K OVEREXPRESSION DOWN
